Organism: Canis lupus familiaris
Source: Gene Ontology annotations
Aspect: biological process
Evidence codes: IEA electronic annotation

Genes annotated directly (2):
- CCR7 (C-C motif chemokine receptor 7): involved in, IEA
- MEFV (MEFV innate immunity regulator, pyrin): involved in, IEA

Further genes annotated to more specific terms (34):
- CASP4 (caspase 4, apoptosis-related cysteine peptidase)
- PANX1 (pannexin 1)
- FFAR4 (free fatty acid receptor 4)
- P2RX7 (purinergic receptor P2X 7)
- FFAR1 (free fatty acid receptor 1)
- IL6 (interleukin 6)
- TNF (tumor necrosis factor)
- EGR1 (early growth response 1)
- F2RL1 (F2R like trypsin receptor 1)
- INAVA (innate immunity activator)
- CD36 (CD36 molecule)
- STAT3 (signal transducer and activator of transcription 3)
- HK1 (hexokinase 1)
- CARD8 (caspase recruitment domain family member 8)
- MALT1 (MALT1 paracaspase)
- NOD2 (nucleotide binding oligomerization domain containing 2)
- TRIM16 (tripartite motif containing 16)
- CPTP (ceramide-1-phosphate transfer protein)
- JAK2 (Janus kinase 2)
- NLRP1 (NLR family pyrin domain containing 1)
- TLR8 (toll like receptor 8)
- APOA1 (apolipoprotein A1)
- PYCARD (PYD and CARD domain containing)
- GLTPD2 (glycolipid transfer protein domain containing 2)
- SERPINB1 (serpin family B member 1)
- WNT5A (Wnt family member 5A)
- USP50 (ubiquitin specific peptidase 50)
- GHRL (ghrelin and obestatin prepropeptide)
- ARRB2 (arrestin beta 2)
- FZD5 (frizzled class receptor 5)
- MYD88 (MYD88 innate immune signal transduction adaptor)
- TLR4 (toll like receptor 4)
- GSDMD (gasdermin D)
- ISL1 (ISL LIM homeobox 1)

GO term: regulation of interleukin-1 beta production
Any process that modulates the frequency, rate, or extent of interleukin-1 beta production.
Identifier: GO:0032651
Synonyms: regulation of IL-1 beta production
Parent terms: is a regulation of interleukin-1 production
Regulates: regulates interleukin-1 beta production
Child terms with annotated genes: negative regulation of interleukin-1 beta production (10); positive regulation of interleukin-1 beta production (27)
